# tshz1

Organism: Homo sapiens
Source: Harmonizome dataset GeneRIF Biological Term Annotations
Set type: biological term
Association: gene-biological term associations from literature-supported statements describing functions of genes
Measurement: association by literature curation

teashirt zinc finger homeobox 1. This gene encodes a colon cancer antigen that was defined by serological analysis of recombinant cDNA expression libraries. The encoded protein is a member of the teashirt C2H2-type zinc-finger protein family and may be involved in transcriptional regulation of developmental processes. Mutations in this gene may be associated with congenital aural atresia syndrome. [provided by RefSeq, Jan 2012] (NCBI Entrez Gene Database, 10194)

Genes (3):
- CTCFL (CCCTC-binding factor like)
- PROKR2 (prokineticin receptor 2)
- TSHZ1 (teashirt zinc finger homeobox 1)
